Organism: Homo sapiens
Source: Enrichr library Enrichr Submissions TF-Gene Coocurrence
Set type: genes that most often occur with a transcription factor in gene lists submitted by users
Resource: http://amp.pharm.mssm.edu/Enrichr

Genes (299):
ACTB, ACTG1, ACTN4, AHNAK, ALDOA, ANLN, ANXA1, ANXA2, ASPM, ATAD2, ATP5F1A, ATP5F1B, AURKA, AURKB, BHLHE40, BIRC5, BUB1, BUB1B, CALR, CANX, CCNA2, CCNB1, CCNB2, CCT3, CDC20,
CDCA2, CDCA3, CDCA8, CDK1, CDKN1A, CENPE, CENPF, CEP55, CFL1, CKB, CKS2, CLSPN, DDIT4, DDR2, DDX21, DDX5, DEK, DHX9, DLGAP5, DNMT1, DPYSL2, EEF1A1, EEF2, EGR1, EIF4A1,
ENO1, EPRS1, FASN, FBL, FEN1, FLNA, FLNB, FN1, FOS, FSCN1, FUS, G3BP1, GAPDH, H1-0, H1-1, H1-10, H1-2, H1-3, H1-5, H2AC11, H2AC12, H2AC13, H2AC14, H2AC15, H2AC16,
H2AC17, H2AC20, H2AC21, H2AC4, H2AC6, H2AC8, H2AX, H2AZ1, H2BC11, H2BC12, H2BC13, H2BC14, H2BC15, H2BC17, H2BC21, H2BC3, H2BC4, H2BC5, H2BC6, H2BC7, H2BC8, H2BC9, H3C1, H3C10, H3C11,
H3C2, H3C3, H3C4, H3C7, H3C8, H4C1, H4C11, H4C12, H4C2, H4C3, H4C4, H4C5, H4C6, H4C8, H4C9, HELLS, HJURP, HMGA1, HMGB1, HMGB2, HMGN2, HMMR, HNRNPA1, HNRNPA2B1, HNRNPA3,
HNRNPAB, HNRNPC, HNRNPD, HNRNPH1, HNRNPK, HNRNPL, HNRNPM, HNRNPU, HOOK2, HSP90AA1, HSP90AB1, HSP90B1, HSPA5, HSPA8, HSPA9, HSPB1, HSPD1, HSPH1, ILF3, JUN, JUNB, KHSRP, KIF11, KIF20A, KIF23,
KIF2C, KIF4A, KIFC1, KNL1, KPNA2, KPNB1, LDHA, LGALS1, LMNA, LMNB1, LRIG1, MARCKS, MARCKSL1, MCM2, MCM3, MCM4, MCM5, MCM6, MCM7, MIF, MKI67, MRPS12, MRPS7, MYBL2, MYC,
MYH9, MYL6, NAP1L1, NASP, NCAPD2, NCAPG, NCAPH, NCOA3, NDC80, NONO, NOP56, NPM1, NUCLEOLIN, NUF2, NUSAP1, P4HB, PABPC1, PARP1, PBK, PCBP1, PCNA, PFN1, PGK1, PHGDH, PKM,
PLEC, PLK1, POLR1G, PPIA, PRC1, PRDX1, PRDX2, PRNP, PSAT1, PSMA7, PTBP1, PTMA, PXDN, RACGAP1, RACK1, RAN, RPL10, RPL10A, RPL11, RPL12, RPL13, RPL13A, RPL14, RPL15, RPL18,
RPL18A, RPL19, RPL23A, RPL24, RPL27, RPL27A, RPL3, RPL35, RPL4, RPL5, RPL6, RPL7, RPL7A, RPL8, RPLP0, RPLP1, RPLP2, RPS10, RPS11, RPS13, RPS14, RPS15A, RPS16, RPS18, RPS19,
RPS2, RPS20, RPS21, RPS24, RPS25, RPS3, RPS4X, RPS5, RPS6, RPS8, RPS9, RPSA, RRM2, SERBP1, SET, SFPQ, SLC25A5, SLC3A2, SLC7A5, SMC2, SMC4, SPTBN1, SRSF1, SRSF2, STMN1,
TAGLN2, TFRC, THBS1, TK1, TMPO, TOP2A, TPI1, TPX2, TRAF3, TRIM28, TUBA1A, TUBA1B, TUBA1C, TUBA4A, TUBB, TUBB2A, TUBB4B, TXNIP, UBE2C, UHRF1, VIM, YBX1, YWHAE, YWHAZ

Set: HIST1H1E
